Organism: Caenorhabditis elegans
Source: WormEnrichr library Coexpression Predicted GO Cellular Component 2018
Set type: genes predicted for the term from their co-expression with genes already linked to it

Genes (46):
icp-1 hcp-4 act-2 ubq-1 efl-1 mex-1 pcn-1 chk-1 gld-3 zyg-12 cdl-1 pole-1 ifet-1 npp-10 dscc-1 T19H12.2 ulp-2 mcm-2 mes-4 nasp-2 scc-1 mcm-3 top-2 gpd-1 plk-1
orc-1 swsn-2.2 isw-1 wee-1.3 rcor-1 cyb-1 mcm-4 hcp-1 tim-1 pold-1 dsh-2 cyk-4 lex-1 hsr-9 mre-11 tbb-1 pig-1 tba-2 hcp-6 lin-53 ani-1

Gene list: mitotic spindle (GO:0072686)
